Gene set: Filopodium
Species: Homo sapiens
Database: Enrichr library Jensen TISSUES
Set type: genes or proteins expressed in a tissue or cell type
Resource: http://tissues.jensenlab.org/

Genes (33):
- AKT1 (AKT serine/threonine kinase 1)
- ARPC1A (actin related protein 2/3 complex subunit 1A)
- BAIAP2 (BAR/IMD domain containing adaptor protein 2)
- CDC42 (cell division cycle 42)
- CFL1 (cofilin 1)
- DBN1 (drebrin 1)
- DIAPH3 (diaphanous related formin 3)
- DLG4 (discs large MAGUK scaffold protein 4)
- EPS8 (EGFR pathway substrate 8, signaling adaptor)
- EZR (ezrin)
- FMN1 (formin 1)
- FMNL2 (formin like 2)
- FMNL3 (formin like 3)
- FSCN1 (fascin actin-bundling protein 1)
- FSCN3 (fascin actin-bundling protein 3)
- GP6 (glycoprotein VI platelet)
- GPM6A (glycoprotein M6A)
- LY6G6E (lymphocyte antigen 6 family member G6E (pseudogene))
- MCF2 (MCF.2 cell line derived transforming sequence)
- MYO10 (myosin X)
- OPHN1 (oligophrenin 1)
- PLPPR1 (phospholipid phosphatase related 1)
- PLXND1 (plexin D1)
- PXN (paxillin)
- RDX (radixin)
- RHOA (ras homolog family member A)
- RHOF (ras homolog family member F, filopodia associated)
- RHOG (ras homolog family member G)
- SEMA3E (semaphorin 3E)
- VASP (vasodilator stimulated phosphoprotein)
- VCL (vinculin)
- WAS (WASP actin nucleation promoting factor)
- WASL (WASP like actin nucleation promoting factor)
